CDON (Homo sapiens): relations recorded in MSigDB transcription factor motif sets

CDON has its expression controlled by EBF2; GATA1; GATA6; GFI1; LEF1; MAFG; MAZ; MYOD1; MYOG; NFE2L1; SOX9; TCF3; TFAP2C; ZBTB14.